# X-linked intellectual disability-short stature-overweight syndrome

Organism: Homo sapiens
Source: Alliance of Genome Resources disease annotations
Evidence codes: IAGP association of genotype and phenotype; IEA electronic annotation

A syndromic X-linked intellectual disability characterized by borderline to severe intellectual disability often associated with speech delay, short stature, elevated body mass index, and a truncal obesity pattern in older males that has material basis in hemizygous mutation in the THOC2 gene on chromosome Xq25.

Associated genes (1):
- THOC2 (THO complex subunit 2): implicated via orthology, IEA based on Thoc2 (Mmu) | implicated, IAGP

Identifier: DOID:0112056
Synonyms: Kumar type of X-linked syndromic intellectual developmental disorder; MRX12; MRX35; MRXSK; XLID12; X-linked intellectual developmental disorder 12
Parent terms: is a syndromic X-linked intellectual disability; is a X-linked recessive disease
